18S rRNA cytidine N-acetyltransferase activity
Candida albicans SC5314, Gene Ontology annotations

Catalysis of the reaction: a cytidine in 18S rRNA + acetyl-CoA + ATP + H2O = an N(4)-acetylcytidine in 18S rRNA + ADP + phosphate + CoA + H+.

Identifier: GO:1990883
Parent terms: is a N-acetyltransferase activity; is a catalytic activity, acting on a rRNA
Aspect: molecular function
Evidence codes: IBA biological aspect of ancestor

Genes annotated directly (1):
- CAALFM_CR04240CA (ribosome biosynthesis protein): enables, IBA
